# EXTRACELLULAR MATRIX ORGANIZATION AND SIGNALING MODULATION

Organism: Homo sapiens
Source: Enrichr library CM4AI U2OS Protein Localization Assemblies
Set type: subunits of a protein complex or assembly
Resource: https://cm4ai.org/

Genes (170):
ABCA2, ADAM15, ADAM17, ADAM9, ADAMTS12, ADAMTSL3, ALCAM, ALG9, AMER1, ANTXR1, ARSA, ATP11A, ATP11B, ATP6V1A, ATRN, B3GNT2, B4GALT3, B4GALT5, BABAM2, C1GALT1, C1QTNF1, CABCOCO1, CCBE1, CD109, CD276,
CEMIP2, CERCAM, CHID1, CHPF, CHPF2, CHST10, CHST14, CHST3, CMA1, CNPY4, COL12A1, COL16A1, COL6A2, COL6A3, COL9A2, COLGALT1, COLQ, CPA4, CSRP1, CTSF, CXADR, DBF4B, DCBLD1, DERA, DKK3,
DKKL1, DNAJC3, DPP7, DPY19L4, ECEL1, EMC6, EOGT, EPHX4, FAM81A, FBLN7, FBXO2, FBXO3, FKBP14, FST, FSTL1, FUS, GAA, GALNS, GDF11, GLI4, GRN, GUSB, H6PD, HEXA, HLA-E,
HSPA5, IGF2R, IGSF3, IL27RA, ITFG2, ITGAV, ITGB2, ITGB8, KCNAB1, LAMB3, LFNG, LGALS1, LGALS3, LMNB2, LOXL2, LOXL4, LRIG1, LTBP3, LYPD1, MAN2B1, MANBA, MAP3K6, MECR, MGAT5B, MGRN1,
MMP2, MOXD1, MYCBP2, MYCBPAP, NAALAD2, NCEH1, NDST2, NFE2L3, NID1, NOAZFP, NOTCH1, NPC1, NTN1, NXPE3, OLFM1, OLFM2, OLFML2A, P3H2, PCOLCE, PDIA5, PI15, PLAT, PLAU, PLD3, PLOD2,
PLXNA1, POGLUT2, POGLUT3, POMT2, PPM1F, PRCP, PRKD2, PRPF39, PTPRK, PTPRM, PVR, QSOX1, RBM12B, SCARB1, SCGB2A1, SDK1, SLC9A7, SLFN11, SLTM, SMAD3, SORT1, SQSTM1, STK39, SUFU, TCTN3,
TENM3, TGFB1, TGFB2, TIMP3, TMEM131L, TPBG, TRIM68, TRNAU1AP, TTC13, UHMK1, VPS25, VWCE, WLS, WNT3A, ZBTB9, ZNF354C, ZNF451, ZNF627, ZNF672, ZNF696
